Teladorsagia circumcincta: curated Gene Ontology annotations
Source: UniProt-GOA
Evidence codes: IMP mutant phenotype

ornithine decarboxylase activity (molecular function, GO:0004586)
- M4TB00 (ornithine decarboxylase): enables, IMP PMID:23499950
